# centronuclear myopathy

Organism: Rattus norvegicus
Source: Rat Genome Database disease ontology annotations
Evidence codes: ISO sequence orthology; ISS sequence or structural similarity

A congenital structural myopathy characterized by abnormally located nuclei in skeletal muscle cells. The nuclei are located in the center of the cell, instead of their normal location at the periphery.

Genes annotated directly (13):
- Fhl1 (four and a half LIM domains 1): ISO from ClinVar PMID:25741868
- Mtm1 (myotubularin 1): ISO from ClinVar PMID:10063835; ISS from MouseDO
- Tor1aip1 (torsin 1A interacting protein 1): ISO from ClinVar PMID:25741868
- Pln (phospholamban): ISS from MouseDO
- Chrnd (cholinergic receptor nicotinic delta subunit): ISO from ClinVar PMID:25741868
- Ryr1 (ryanodine receptor 1): ISO from ClinVar PMID:16199547
- Ccdc78 (coiled-coil domain containing 78): ISO from ClinVar PMID:25741868
- Klhl31 (kelch-like family member 31): ISS from MouseDO
- Ttn (titin): ISO from ClinVar PMID:17576681
- Acta1 (actin, alpha 1, skeletal muscle): ISO from ClinVar PMID:25741868
- Ascc1 (activating signal cointegrator 1 complex subunit 1): ISO from ClinVar PMID:25741868
- Dnm2 (dynamin 2): ISO from ClinVar PMID:16227997; ISS from MouseDO
- Trip4 (thyroid hormone receptor interactor 4): ISO from ClinVar PMID:25741868

Further genes annotated to more specific terms (8):
Capn3, Map3k20, Flna, Speg, Bin1, Myf6, Mtmr14, Cyp1b1

Identifier: DOID:14717
Synonyms: centronuclear myopathies; MTM1; myotubular myopathies; myotubular myopathy; myotubular myopathy 1
Parent terms: is a congenital structural myopathy
Child terms with annotated genes: autosomal recessive centronuclear myopathy (6); autosomal dominant centronuclear myopathy (7); centronuclear myopathy X-linked (1)
